Organism: Homo sapiens
Source: miEAA, miRTarBase mature

microRNAs (1):
- hsa-miR-124-3p

microRNA set: KRT33A
